Organism: Caenorhabditis elegans
Source: WormEnrichr library GO Molecular Function AutoRIF Predicted zscore
Set type: genes predicted for the term from their co-expression with genes already linked to it

Genes (200):
aakb-1, aakg-4, acl-12, acs-17, apl-1, asd-2, atgp-1, B0198.3, B0353.1, B0361.9, bam-2, C05E11.3, C07E3.3, C11E4.6, C14A4.12, C17G1.5, C17H11.6, C25E10.12, C25F9.5, C32D5.7, C35E7.4, C50B8.4, camt-1, ccch-1, ceh-6,
cest-17, cest-5.2, cest-8, clc-6, cnb-1, coel-1, ctl-2, daf-19, ddr-2, dep-1, dsh-1, dyf-7, efn-2, egl-30, egl-44, elt-3, ephx-1, eri-12, exc-5, exc-7, F10G8.8, F11D5.1, F14B8.5, F14B8.6, F20C5.6,
F23H11.7, F25F8.1, F26E4.7, F26F12.3, F28C1.3, F31E3.2, F32B5.6, F33G12.6, F41C3.8, F42C5.9, F43B10.1, F43G6.8, F46G10.2, F47B8.2, F54D1.6, F54E4.3, F57A8.1, F57G12.1, fbxl-1, fos-1, frm-2, frm-7, gid-2, glam-1, gly-6,
hif-1, his-71, hlb-1, hlh-30, ikb-1, inx-17, islo-1, jmjd-3.1, jph-1, K02A6.3, K09F5.6, kin-29, ldb-1, let-23, lev-1, lin-39, lin-59, lntl-1, M02E1.1, mab-31, madd-2, magu-2, magu-4, marc-4, mdl-1,
mfb-1, mig-10, miz-1, mnk-1, mps-2, nhr-100, nhr-104, nhr-14, nhr-183, nhr-208, nhr-3, nhr-32, nhr-4, nhr-43, nhr-44, nhr-46, nhr-50, nhr-56, nhx-4, nhx-5, nlr-1, nsy-4, oac-51, pef-1, pes-4,
plx-2, pmk-3, pmpl-1, pqn-89, prmn-1, ptp-1, R03A10.5, R05G6.10, R07G3.8, ras-1, rei-2, rgl-1, rig-1, rsf-1, rtkn-1, scpl-3, sdpn-1, sek-1, sem-4, shn-1, slc-25A29, sma-9, smp-1, snf-1, soc-2,
somi-1, stn-2, sup-12, sup-37, syd-9, syx-2, T13H5.1, T19C3.4, T28D6.4, tag-196, tag-343, tbc-7, tes-1, tmc-2, tns-1, toca-1, tps-1, ttx-1, ttyh-1, twf-2, ugt-50, ugt-52, uig-1, unc-115, unc-14,
unc-43, unc-49, unc-73, unc-83, unc-94, vab-3, vab-9, vhp-1, W03F9.4, W03G11.4, W06H8.6, Y102A11A.2, Y110A2AL.4, Y43F8C.3, Y44A6C.1, Y45F10A.7, Y54G2A.11, Y55B1BL.1, Y65B4A.2, Y66D12A.24, Y97E10AR.1, ZC190.4, ZC247.2, ZC443.3, zig-8

Gene list: lipase activity (GO:0016298)
